Organism: Homo sapiens
Source: miEAA, NPInter precursor

microRNAs (2):
hsa-mir-448, hsa-mir-122

microRNA set: NONHSAG000483
